Organism: Rattus norvegicus
Source: Rat Genome Database disease ontology annotations
Evidence codes: ISO sequence orthology; ISS sequence or structural similarity

Genes annotated directly (1):
- Cx3cr1 (C-X3-C motif chemokine receptor 1): ISO from OMIM; ISO from ClinVar PMID:25741868; ISS from MouseDO

Disease: age related macular degeneration 12
An age related macular degeneration conferred by mutation in the CX3CR1 gene on chromosome 3p22.
Identifier: DOID:0110024
Synonyms: ARMD12
Parent terms: is a age related macular degeneration
